Organism: Caenorhabditis elegans
Source: WormEnrichr library GO Biological Process GeneRIF
Set type: genes linked to the term through PubMed papers that mention both

Genes (21):
unc-73, bath-42, unc-13, nfi-1, sup-37, kin-10, klf-3, vav-1, ric-3, frh-1, hlh-6, ser-2, ceh-28, rho-1, ser-7, tyra-2, nep-1, daf-2, skn-1, gpa-12, sbt-1

Set: regulation of pharyngeal pumping (GO:0043051)
